Relations of Homo sapiens OR7E24 in curated interaction databases, through Pathway Commons

OR7E24 interacts with ACTA2 (BioGRID) [PMID 33961781].